Organism: Xenopus tropicalis
Source: Gene Ontology annotations
Aspect: molecular function
Evidence codes: IBA biological aspect of ancestor; IEA electronic annotation; ISS sequence or structural similarity

Genes annotated directly (9):
- wls (wntless Wnt ligand secretion mediator): enables, IEA; IBA
- apcdd1 (adenomatosis polyposis coli down-regulated 1): enables, IEA; ISS; IBA
- apcdd1l (adenomatosis polyposis coli down-regulated 1-like): enables, IEA
- fzd5 (frizzled class receptor 5): enables, IEA; IBA
- fzd7 (frizzled class receptor 7): enables, ISS
- trabd2b (Trab domain containing 2B): enables, ISS; IBA
- lrp5 (LDL receptor related protein 5): enables, IEA
- cer1 (cerberus 1, DAN family BMP antagonist): enables, ISS
- lrp6 (LDL receptor related protein 6): enables, IEA

Genes annotated directly: enables, IBA (21):
sfrp5, frzb2, sfrpx, sfrp1, fzd6, fzd3, fzd8, szl, musk, ptpro, sfrp4, fzd9, porcn, fzd1, fzd2, ror1, frzb, sfrp2, ror2, fzd10, fzd4

GO term: Wnt-protein binding
Binding to a Wnt-protein, a secreted growth factor involved in signaling.
Identifier: GO:0017147
Parent terms: is a protein binding
